Gene list: polar body extrusion after meiotic divisions
Species: Homo sapiens
Database: Harmonizome dataset GO Biological Process Annotations 2025
Description: The cell cycle process in which two small cells are generated, as byproducts destined to degenerate, as a result of the first and second meiotic divisions of a primary oocyte during its development to a mature ovum. One polar body is formed in the first division of meiosis and the other in the second division; at each division, the cytoplasm divides unequally, so that the polar body is of much smaller size than the developing oocyte. At the second division in which a polar body is formed, the polar body and the developing oocyte each contain a haploid set of chromosomes. (Gene Ontology, GO_0040038)
Link: http://amigo.geneontology.org/amigo/term/GO:0040038
Set type: biological process
Association: gene-biological process associations from curated gene annotations
Measurement: association by literature curation

Genes (3):
- FMN2 (formin 2)
- SPIRE1 (spire type actin nucleation factor 1)
- SPIRE2 (spire type actin nucleation factor 2)
